GO term: positive regulation of mitotic cytokinetic process
Species: Mus musculus
Database: Gene Ontology annotations
Description: Any process that activates or increases the frequency, rate or extent of mitotic cytokinetic process.
Identifier: GO:1903438
Synonyms: up regulation of mitotic cytokinetic process; up-regulation of mitotic cytokinetic process; upregulation of mitotic cytokinetic process
Parent terms: is a regulation of mitotic cytokinetic process; is a positive regulation of mitotic cytokinesis
Regulates: positively regulates mitotic cytokinetic process
Aspect: biological process
Evidence codes: IEA electronic annotation; IMP mutant phenotype; ISO sequence orthology

Genes annotated directly (7):
- Kif20b (kinesin family member 20B): involved in, IMP PMID:24173802
- Rab11a (RAB11A, member RAS oncogene family): acts upstream of or within, ISO | involved in, IEA; ISO
- Ect2 (epithelial cell transforming 2): involved in, IEA; ISO
- Exoc7 (exocyst complex component 7): involved in, IEA; ISO
- Nup62 (nucleoporin 62): involved in, IEA; ISO
- Rab11fip3 (RAB11 family interacting protein 3 (class II)): acts upstream of or within, ISO | involved in, IEA; ISO
- Arf6 (ARF GTPase 6): acts upstream of or within, ISO | involved in, IEA; ISO
